# protein exit from endoplasmic reticulum (GO:0032527)

Organism: Mus musculus
Source: miEAA, GO Annotations indirect mature

microRNAs (21):
- mmu-miR-1192
- mmu-miR-125b-2-3p
- mmu-miR-129-1-3p
- mmu-miR-129-2-3p
- mmu-miR-181b-5p
- mmu-miR-1896
- mmu-miR-199a-3p
- mmu-miR-199b-3p
- mmu-miR-201-5p
- mmu-miR-207
- mmu-miR-24-3p
- mmu-miR-26a-5p
- mmu-miR-26b-5p
- mmu-miR-3064-5p
- mmu-miR-3085-3p
- mmu-miR-3087-3p
- mmu-miR-335-3p
- mmu-miR-411-5p
- mmu-miR-495-3p
- mmu-miR-5101
- mmu-miR-710
